Relations of Homo sapiens FUS in curated interaction databases, through Pathway Commons (part 2 of 2)

FUS interacts with MRPS28 (IntAct) [PMID 27460707]; MTAP (BioGRID) [PMID 25192599]; MTHFD1 (BioGRID) [PMID 25192599]; MTREX (IntAct/BioGRID) [PMID 27460707, 29884807]; MTSS2 (BioGRID) [PMID 25192599]; MYC (BioGRID) [PMID 30415952, 35013218, 36424410]; MYCN (BioGRID) [PMID 35013218]; MYH10 (BioGRID) [PMID 25192599]; NAA50 (BioGRID) [PMID 26344197]; NAP1L1 (BioGRID) [PMID 25192599]; NAPA (IntAct) [PMID 28877994]; NAPG (IntAct) [PMID 28877994]; NBR1 (BioGRID) [PMID 33545068]; NCAPG2 (BioGRID) [PMID 25192599]; NCBP1 (BioGRID) [PMID 29884807, 35271311]; NCBP2 (IntAct) [PMID 32960270]; NCBP3 (IntAct) [PMID 26382858]; NCL (IntAct/BioGRID) [PMID 27460707, 35831314]; NCOA5 (BioGRID) [PMID 35271311]; NCOA6 (BioGRID) [PMID 25192599]; NEDD8 (IntAct/BioGRID) [PMID 21145461]; NEK10 (IntAct) [PMID 27460707]; NFX1 (BioGRID) [PMID 31059266]; NINL (BioGRID) [PMID 26485645]; NKD2 (IntAct/BioGRID) [PMID 21988832].
FUS interacts with NKX2-1 (BioGRID) [PMID 28192407]; NONO (BioGRID) [PMID 22939629, 25192599, 26344197]; NPLOC4 (BioGRID) [PMID 26344197]; NPM1 (IntAct/BioGRID) [PMID 25192599, 27460707]; NR2C2 (BioGRID) [PMID 30463901]; NSDHL (BioGRID) [PMID 25192599]; NTRK1 (BioGRID) [PMID 25921289]; NUDCD2 (BioGRID) [PMID 32665550]; NUDT21 (BioGRID) [PMID 25192599]; NUMA1 (BioGRID) [PMID 29884807]; NUP153 (BioGRID) [PMID 35831314]; NUP35 (BioGRID) [PMID 32344865]; NUP43 (BioGRID) [PMID 33961781]; NUPR1 (IntAct/DIP/BioGRID) [PMID 16478804, 19650074, 32780723]; OAT (BioGRID) [PMID 25192599]; OBSL1 (BioGRID) [PMID 24711643]; OGT (BioGRID) [PMID 32994395]; OPTN (BioGRID) [PMID 31723608]; OTUB1 (IntAct/BioGRID) [PMID 18954305, 32814053]; PA2G4 (BioGRID) [PMID 19946338]; PABPC1 (IntAct/BioGRID) [PMID 27460707, 29884807]; PABPC4 (IntAct/BioGRID) [PMID 27460707, 29884807]; PABPN1 (BioGRID) [PMID 29884807, 35271311]; PAF1 (BioGRID) [PMID 29884807, 35271311]; PAICS (BioGRID) [PMID 25192599].
FUS interacts with PAK4 (IntAct) [PMID 29100370]; PARP1 (IntAct/BioGRID) [PMID 27460707, 35013556]; PBRM1 (BioGRID) [PMID 29884807]; PBX4 (IntAct) [PMID 32814053]; PCBP1 (BioGRID) [PMID 27684187]; PCBP2 (BioGRID) [PMID 25192599]; PCF11 (BioGRID) [PMID 35271311]; PCM1 (BioGRID) [PMID 21956701]; PCNA (BioGRID) [PMID 25192599]; PCNP (BioGRID) [PMID 35271311]; PDE4B (BioGRID) [PMID 34039624]; PDIA3 (BioGRID) [PMID 25192599]; PFKL (BioGRID) [PMID 25192599]; PFKP (BioGRID) [PMID 26344197]; PFN1 (BioGRID) [PMID 25192599]; PGK1 (BioGRID) [PMID 25192599, 26344197]; PGM1 (BioGRID) [PMID 25192599]; PHB1 (BioGRID) [PMID 25192599, 27025967]; PHF10 (BioGRID) [PMID 29884807]; PHF3 (BioGRID) [PMID 35271311]; PHGDH (IntAct/BioGRID) [PMID 25192599, 28877994]; PICALM (BioGRID) [PMID 26344197]; PIH1D1 (BioGRID) [PMID 28515276]; PIK3R2 (BioGRID) [PMID 19380743]; PINK1 (BioGRID) [PMID 31300519].
FUS interacts with PIP (IntAct) [PMID 27460707]; PJA1 (BioGRID) [PMID 35701899]; PKM (BioGRID) [PMID 25192599]; PLCE1 (BioGRID) [PMID 25192599]; PLEC (IntAct) [PMID 22240165]; PLEKHA4 (BioGRID) [PMID 31091453]; PLEKHA7 (IntAct) [PMID 28877994]; PLRG1 (BioGRID) [PMID 29884807, 35271311]; PM20D2 (BioGRID) [PMID 25192599]; PNN (BioGRID) [PMID 29884807, 35271311]; POLR2A (BioGRID/HPRD) [PMID 12168660, 29884807, 35271311]; POLR2B (BioGRID) [PMID 29884807, 35271311]; POLR2C (BioGRID) [PMID 35271311]; POLR2E (BioGRID) [PMID 35271311]; POLR2J (BioGRID) [PMID 35271311]; POLR2K (BioGRID) [PMID 35271311]; POLR2L (BioGRID) [PMID 35271311]; PPFIA1 (BioGRID) [PMID 29884807]; PPIA (BioGRID) [PMID 25192599]; PPIE (BioGRID) [PMID 27684187]; PPIH (BioGRID) [PMID 35271311]; PPIL1 (BioGRID) [PMID 35271311]; PPIL4 (BioGRID) [PMID 25192599]; PPP1CC (BioGRID) [PMID 29884807]; PPP1R10 (BioGRID) [PMID 29884807, 35271311].
FUS interacts with PPT1 (BioGRID) [PMID 26217791]; PRC1 (BioGRID) [PMID 31586073]; PRDX1 (BioGRID) [PMID 25192599]; PRKACB (BioGRID) [PMID 34244791]; PRKD1 (IntAct/BioGRID) [PMID 31980649]; PRKN (BioGRID) [PMID 24244333, 35256949, 35509820]; PRMT1 (IntAct/BioGRID/HPRD) [PMID 11850402, 12183049, 16169070, 23152885, 25192599, 25810899 and 1 more]; PRMT5 (BioGRID) [PMID 29884807]; PRMT8 (BioGRID) [PMID 18320585]; PRPF19 (BioGRID) [PMID 29884807]; PRPF3 (BioGRID) [PMID 35271311]; PRPF6 (BioGRID) [PMID 29884807, 35271311]; PRPF8 (BioGRID) [PMID 35271311]; PRRC2A (BioGRID) [PMID 29884807]; PSMB7 (BioGRID) [PMID 21988832]; PSMD12 (BioGRID) [PMID 25192599]; PSPC1 (BioGRID) [PMID 25192599]; PSRC1 (IntAct/BioGRID) [PMID 28514442]; PTBP1 (BioGRID/HPRD) [PMID 12581738, 26344197]; PTBP2 (IntAct/BioGRID) [PMID 12581738, 32814053]; PTH (BioGRID) [PMID 25192599]; PURB (BioGRID) [PMID 29884807]; PYCR1 (BioGRID) [PMID 25192599]; PYCR3 (BioGRID) [PMID 25192599]; RAB7A (BioGRID) [PMID 25192599].
FUS interacts with RAD54B (BioGRID) [PMID 25192599]; RALY (IntAct/BioGRID) [PMID 29884807, 30354839, 35271311]; RAN (BioGRID) [PMID 25192599]; RARA (BioGRID) [PMID 25192599]; RAVER1 (BioGRID) [PMID 25192599]; RBBP4 (BioGRID) [PMID 25192599]; RBM10 (BioGRID) [PMID 29884807]; RBM14 (BioGRID) [PMID 29884807]; RBM17 (BioGRID) [PMID 29884807]; RBM22 (BioGRID) [PMID 35271311]; RBM25 (BioGRID) [PMID 29884807]; RBM39 (BioGRID) [PMID 29884807]; RBM45 (IntAct/BioGRID) [PMID 26979993]; RBM6 (IntAct/BioGRID) [PMID 27460707, 35271311]; RBM7 (BioGRID) [PMID 29884807]; RBMX (IntAct/BioGRID) [PMID 21988832, 27460707, 29884807, 35271311]; RBX1 (BioGRID) [PMID 30349055]; RC3H1 (BioGRID) [PMID 26170170, 30209976]; RC3H2 (BioGRID) [PMID 30209976]; RCHY1 (BioGRID) [PMID 34091597]; RECQL4 (BioGRID) [PMID 29229926]; RELA (IntAct/BioGRID/HPRD) [PMID 11278855, 32814053]; RET (BioGRID) [PMID 21956701]; RNF113A (BioGRID) [PMID 35819319]; RNF4 (BioGRID) [PMID 32521226].
FUS interacts with RNF8 (BioGRID) [PMID 35831895]; RNGTT (IntAct) [PMID 27460707]; RNU1-1 (BioGRID) [PMID 29884807]; RPA1 (BioGRID) [PMID 24332808]; RPA2 (BioGRID) [PMID 24332808]; RPA3 (BioGRID) [PMID 24332808]; RPL10 (IntAct) [PMID 27460707]; RPL11 (IntAct/BioGRID) [PMID 25192599, 27460707]; RPL12 (BioGRID) [PMID 25192599]; RPL13 (IntAct) [PMID 27460707]; RPL13A (IntAct) [PMID 27460707]; RPL14 (IntAct/BioGRID) [PMID 25192599, 27460707]; RPL18 (IntAct/BioGRID) [PMID 25192599, 27460707]; RPL22 (IntAct) [PMID 27460707]; RPL23 (IntAct) [PMID 27460707]; RPL23A (IntAct) [PMID 27460707]; RPL24 (IntAct) [PMID 27460707]; RPL27 (IntAct) [PMID 27460707]; RPL27A (IntAct) [PMID 27460707]; RPL29 (IntAct) [PMID 27460707]; RPL3 (IntAct) [PMID 27460707]; RPL30 (IntAct) [PMID 27460707]; RPL36 (IntAct) [PMID 27460707]; RPL4 (IntAct/BioGRID) [PMID 25192599, 27460707]; RPL5 (IntAct) [PMID 27460707].
FUS interacts with RPL6 (IntAct) [PMID 27460707]; RPL7 (IntAct) [PMID 27460707]; RPL7A (IntAct) [PMID 27460707]; RPL8 (IntAct) [PMID 27460707]; RPL9 (BioGRID) [PMID 25192599]; RPL9P7 (BioGRID) [PMID 25192599]; RPL9P8 (BioGRID) [PMID 25192599]; RPLP0 (IntAct) [PMID 27460707]; RPLP1 (BioGRID) [PMID 22939629]; RPLP2 (IntAct) [PMID 27460707]; RPN1 (IntAct) [PMID 28877994]; RPN2 (BioGRID) [PMID 25192599]; RPP25 (IntAct) [PMID 32814053]; RPRD1B (IntAct/BioGRID) [PMID 28877994, 35271311]; RPRD2 (BioGRID) [PMID 35271311]; RPS13 (IntAct) [PMID 27460707]; RPS14 (IntAct/BioGRID) [PMID 25192599, 27460707]; RPS16 (IntAct) [PMID 27460707]; RPS18 (IntAct) [PMID 27460707]; RPS2 (IntAct) [PMID 27460707]; RPS20 (IntAct/BioGRID) [PMID 27460707, 35271311]; RPS24 (IntAct) [PMID 27460707]; RPS25 (IntAct) [PMID 27460707]; RPS26 (IntAct/BioGRID) [PMID 27460707, 35271311]; RPS27 (IntAct/BioGRID) [PMID 28514442, 33961781].
FUS interacts with RPS3 (IntAct) [PMID 27460707]; RPS3A (IntAct) [PMID 27460707]; RPS4X (IntAct) [PMID 27460707]; RPS5 (BioGRID) [PMID 25192599]; RPS6 (IntAct) [PMID 27460707]; RPS6KB2 (BioGRID) [PMID 25324306]; RPS8 (IntAct/BioGRID) [PMID 25192599, 27460707]; RPS9 (BioGRID) [PMID 25192599]; RPSA (IntAct) [PMID 28877994]; RRBP1 (IntAct) [PMID 28877994]; RRP9 (BioGRID) [PMID 29884807]; RSPRY1 (IntAct) [PMID 28877994]; RTCB (IntAct/BioGRID) [PMID 25192599, 27460707, 29884807]; RTRAF (IntAct/BioGRID) [PMID 25192599, 27460707]; RUNX1 (BioGRID) [PMID 28533407]; RXRA (IntAct/BioGRID/HPRD) [PMID 9440806, 32814053]; RYBP (IntAct) [PMID 32814053, 34316702]; SAE1 (BioGRID) [PMID 25192599]; SAFB (IntAct/BioGRID) [PMID 27731383, 28877994, 29884807, 35271311]; SAFB2 (BioGRID) [PMID 21988832, 29884807, 35271311]; SAP30BP (BioGRID) [PMID 22939629]; SARNP (BioGRID) [PMID 17196963]; SART1 (BioGRID) [PMID 35271311]; SCAF4 (BioGRID) [PMID 35271311]; SCARNA22 (BioGRID) [PMID 22751105].
FUS interacts with SDC4 (IntAct) [PMID 28877994]; SEC13 (IntAct/BioGRID) [PMID 25192599, 28877994]; SEC23A (IntAct) [PMID 28877994]; SEC23B (IntAct) [PMID 28877994]; SEC24C (IntAct) [PMID 28877994]; SEH1L (IntAct) [PMID 28877994]; SEM1 (IntAct) [PMID 32814053]; SEMA7A (IntAct) [PMID 28877994]; SEPHS1 (IntAct) [PMID 28877994]; SEPTIN2 (IntAct) [PMID 28877994]; SEPTIN7 (IntAct) [PMID 28877994]; SERBP1 (BioGRID) [PMID 25192599]; SERPINH1 (IntAct) [PMID 28877994]; SET (IntAct) [PMID 28877994]; SETD1A (IntAct) [PMID 28877994]; SF1 (IntAct/BioGRID/HPRD) [PMID 9660765, 25192599, 28877994]; SF3A1 (BioGRID) [PMID 25192599, 29884807, 35271311]; SF3A2 (IntAct/BioGRID) [PMID 17332742]; SF3A3 (BioGRID) [PMID 25192599, 29884807, 35271311]; SF3B1 (IntAct/BioGRID) [PMID 27460707, 29884807]; SF3B2 (BioGRID) [PMID 29884807, 35271311]; SF3B3 (IntAct/BioGRID) [PMID 25192599, 27460707, 35271311]; SF3B4 (BioGRID) [PMID 25192599]; SFPQ (IntAct/BioGRID/HPRD) [PMID 15975576, 25192599, 26344197, 28877994, 35271311]; SGF29 (IntAct) [PMID 28877994].
FUS interacts with SGTA (IntAct) [PMID 28877994]; SH3GL1 (IntAct) [PMID 28877994]; SH3KBP1 (IntAct) [PMID 28877994]; SHKBP1 (IntAct) [PMID 28877994]; SIK2 (IntAct/BioGRID) [PMID 25852190]; SIPA1L3 (IntAct) [PMID 28877994]; SIRT6 (BioGRID) [PMID 34244565]; SIRT7 (BioGRID) [PMID 22586326]; SLBP (IntAct) [PMID 28877994]; SLC16A11 (IntAct) [PMID 28666119]; SLC1A5 (BioGRID) [PMID 25192599]; SLC22A11 (BioGRID) [PMID 25192599]; SLC25A3 (BioGRID) [PMID 25192599]; SLC25A5 (BioGRID) [PMID 25192599]; SLTM (BioGRID) [PMID 29884807]; SMARCA4 (BioGRID) [PMID 29884807, 30962207]; SMARCB1 (BioGRID) [PMID 30962207]; SMARCC1 (BioGRID) [PMID 30962207]; SMARCC2 (BioGRID) [PMID 29884807, 30962207]; SMARCD1 (BioGRID) [PMID 30962207]; SMCO3 (IntAct/BioGRID) [PMID 28514442]; SMN1 (IntAct/BioGRID) [PMID 23681068, 28877994, 29884807, 35271311]; SMN2 (IntAct/BioGRID) [PMID 23681068, 28877994, 29884807, 35271311]; SMTN (IntAct) [PMID 28877994]; SMU1 (BioGRID) [PMID 29884807].
FUS interacts with SNRNP200 (IntAct/BioGRID) [PMID 27460707, 29884807, 35271311]; SNRNP40 (BioGRID) [PMID 35271311, 37689310]; SNRNP70 (IntAct/BioGRID) [PMID 28877994, 29802200, 29884807, 35271311]; SNRPA (BioGRID) [PMID 29884807, 35271311]; SNRPA1 (BioGRID) [PMID 35271311]; SNRPB (IntAct/BioGRID) [PMID 27460707, 29884807]; SNRPB2 (BioGRID) [PMID 35271311]; SNRPC (BioGRID) [PMID 29884807, 35271311]; SNRPD1 (IntAct/BioGRID) [PMID 23681068, 27460707, 29884807, 35271311]; SNRPD2 (IntAct/BioGRID) [PMID 23681068, 25192599, 29884807, 35271311]; SNRPD3 (IntAct/BioGRID) [PMID 27460707, 29884807]; SNRPE (IntAct/BioGRID) [PMID 23681068, 27460707, 35271311]; SNRPF (IntAct/BioGRID) [PMID 23681068, 35271311]; SNRPG (IntAct) [PMID 23681068]; SNRPN (IntAct) [PMID 23681068]; SNW1 (IntAct/BioGRID) [PMID 20467437, 28877994, 35271311]; SNX27 (BioGRID) [PMID 34315543]; SNX9 (IntAct) [PMID 28877994]; SORBS1 (IntAct) [PMID 28877994]; SORBS2 (IntAct) [PMID 28877994]; SOX2 (BioGRID) [PMID 21280222]; SPATA22 (IntAct) [PMID 32814053]; SPATA6 (BioGRID) [PMID 25192599]; SPI1 (BioGRID/HPRD) [PMID 9478924]; SPINT1 (IntAct) [PMID 28877994].
FUS interacts with SPOP (BioGRID) [PMID 32905556]; SPTAN1 (IntAct) [PMID 28877994]; SPTBN1 (IntAct) [PMID 28877994]; SQSTM1 (IntAct/BioGRID) [PMID 22674379, 28877994]; SRC (IntAct) [PMID 28877994]; SRPK1 (IntAct/BioGRID) [PMID 25852190]; SRRM1 (BioGRID/HPRD) [PMID 12581738]; SRRM2 (IntAct) [PMID 28877994]; SRRT (IntAct/BioGRID) [PMID 28877994, 29884807, 35271311]; SRSF1 (BioGRID) [PMID 29884807]; SRSF10 (IntAct/BioGRID/HPRD) [PMID 9774382, 10779324]; SRSF2 (HPRD) [PMID 9774382]; SRSF3 (BioGRID) [PMID 29884807]; SRSF4 (HPRD) [PMID 12581738]; SRSF5 (BioGRID) [PMID 29884807]; SRSF6 (BioGRID) [PMID 29884807]; SRSF7 (BioGRID) [PMID 29884807]; SRSF9 (BioGRID) [PMID 21988832, 29884807, 35271311]; SS18 (BioGRID) [PMID 30962207]; SSBP1 (BioGRID) [PMID 25192599]; SSR1 (IntAct) [PMID 28877994]; SSX2 (BioGRID) [PMID 30962207]; SSX2B (BioGRID) [PMID 30962207]; ST13 (BioGRID) [PMID 25192599]; STATH (BioGRID) [PMID 25192599].
FUS interacts with STAU1 (BioGRID) [PMID 35271311]; STAU2 (BioGRID) [PMID 35271311]; STIP1 (BioGRID) [PMID 33239621]; STOML2 (IntAct) [PMID 28877994]; STON2 (IntAct) [PMID 28877994]; STRAP (BioGRID) [PMID 29884807, 35271311]; STRBP (BioGRID) [PMID 29884807]; SUPT16H (IntAct) [PMID 27460707]; SUPT5H (BioGRID) [PMID 35271311]; SUPT6H (BioGRID) [PMID 35271311]; SUV39H1 (IntAct/BioGRID) [PMID 23455924]; SUZ12 (BioGRID) [PMID 24457600]; SYMPK (BioGRID) [PMID 35271311]; SYNCRIP (BioGRID) [PMID 25192599, 29884807, 35271311]; TAF15 (IntAct/BioGRID) [PMID 21988832, 23975937, 27460707, 29884807, 35271311, 35831314]; TARDBP (IntAct/BioGRID) [PMID 20720006, 26334913, 27615052, 32814053, 35271311, 35831314]; TARS1 (BioGRID) [PMID 26344197]; TBPL1 (BioGRID) [PMID 25192599]; TCERG1 (BioGRID) [PMID 35271311]; TCF7L2 (BioGRID) [PMID 16230076]; TCP1 (BioGRID) [PMID 25192599]; TDRD3 (BioGRID) [PMID 18632687, 21988832]; THOC1 (BioGRID) [PMID 29884807]; THOC2 (BioGRID) [PMID 29884807]; THOC5 (BioGRID) [PMID 29884807].
FUS interacts with THRA (BioGRID/HPRD) [PMID 9440806]; THRAP3 (IntAct/BioGRID) [PMID 27460707, 29884807, 35271311]; TIMM50 (BioGRID) [PMID 25192599]; TIPARP (BioGRID) [PMID 35439318]; TKT (BioGRID) [PMID 25192599]; TNF (BioGRID) [PMID 27545878]; TNIP1 (IntAct/BioGRID) [PMID 21988832]; TNPO1 (IntAct/DIP/BioGRID) [PMID 22778397, 35271311]; TOE1 (BioGRID) [PMID 29884807]; TOMM34 (BioGRID) [PMID 26344197]; TOX (BioGRID) [PMID 29884807]; TOX4 (BioGRID) [PMID 29884807, 35271311]; TP53 (BioGRID) [PMID 32807901]; TP53BP1 (IntAct/BioGRID) [PMID 29656893]; TP63 (IntAct/BioGRID) [PMID 20085233]; TP73 (BioGRID) [PMID 25192599]; TRA2A (IntAct/BioGRID) [PMID 27460707, 29884807]; TRA2B (IntAct/BioGRID) [PMID 23681068, 29884807, 35271311]; TRAF6 (BioGRID) [PMID 27507811]; TRIM25 (IntAct/BioGRID) [PMID 22810585, 29117863]; TRIM28 (BioGRID) [PMID 29884807]; TRIM31 (BioGRID) [PMID 34650049]; TRIM50 (BioGRID) [PMID 28431233]; TRIM67 (BioGRID) [PMID 36215168]; TRIP4 (BioGRID) [PMID 25192599].
FUS interacts with TRPM4 (BioGRID) [PMID 25192599]; TTI2 (BioGRID) [PMID 25192599]; TUBA1A (BioGRID) [PMID 25192599]; TUBA1B (BioGRID) [PMID 25192599]; TUBB (BioGRID) [PMID 25192599]; TUFM (BioGRID) [PMID 25192599]; TXLNA (BioGRID) [PMID 26344197]; TXNL4B (BioGRID) [PMID 25192599]; U2SURP (IntAct/BioGRID) [PMID 27460707, 29884807]; UACA (BioGRID) [PMID 25192599]; UBA1 (BioGRID) [PMID 25192599]; UBAP2 (BioGRID) [PMID 25192599]; UBAP2L (BioGRID) [PMID 25192599]; UBC (BioGRID) [PMID 25192599]; UBE2I (BioGRID) [PMID 19946338]; UBL4A (BioGRID) [PMID 23246001]; UBQLN2 (BioGRID) [PMID 30442662]; UCHL1 (BioGRID) [PMID 32120844]; UFD1 (BioGRID) [PMID 26344197]; UFL1 (BioGRID) [PMID 25192599]; USF2 (IntAct/BioGRID) [PMID 17353931]; USP15 (BioGRID) [PMID 33378683]; USP39 (BioGRID) [PMID 35271311]; VCAM1 (IntAct/BioGRID) [PMID 19738201, 22623428]; VCL (BIND/IntAct) [PMID 15163412, 32814053].
FUS interacts with VCP (BioGRID) [PMID 25192599, 36300783]; VIRMA (BioGRID) [PMID 29507755]; WBP4 (IntAct/BioGRID) [PMID 16055720]; WDR33 (BioGRID) [PMID 35271311]; WDR5 (BioGRID) [PMID 33022573]; WDR76 (BioGRID) [PMID 31353912]; WDR77 (BioGRID) [PMID 28977470]; WDR82 (BioGRID) [PMID 29884807, 35271311]; WWOX (BioGRID) [PMID 24550385]; XAB2 (BioGRID) [PMID 29884807]; XRCC6 (BioGRID) [PMID 30585729]; XRN2 (IntAct/BioGRID) [PMID 27460707, 29884807]; YAP1 (BioGRID) [PMID 27684187, 30472188]; YBX1 (BioGRID/HPRD) [PMID 12168660, 22863883, 29884807]; YBX3 (BioGRID) [PMID 29884807]; YEATS4 (IntAct/BioGRID) [PMID 26186194, 28514442]; YLPM1 (BioGRID) [PMID 35271311]; YPEL1 (BioGRID) [PMID 25192599]; YWHAQ (BioGRID) [PMID 25192599]; YWHAZ (BioGRID) [PMID 25192599]; ZBTB18 (IntAct) [PMID 35800763]; ZC3H11A (BioGRID) [PMID 35271311]; ZC3H18 (BioGRID) [PMID 29298432, 29884807, 35271311]; ZC3H4 (BioGRID) [PMID 35271311]; ZC3HAV1 (BioGRID) [PMID 29884807].
FUS interacts with ZCCHC8 (IntAct/BioGRID) [PMID 27460707, 29884807]; ZFR (BioGRID) [PMID 29884807]; ZFYVE21 (BioGRID) [PMID 20890123]; ZMYM2 (IntAct/BioGRID/HPRD) [PMID 15975576]; ZNF326 (IntAct/BioGRID) [PMID 27460707, 29884807, 35271311]; ZNF346 (BioGRID) [PMID 35271311]; ZNF638 (BioGRID) [PMID 35271311]; ZRANB1 (BioGRID) [PMID 35944360].
FUS is in a complex with DDX1 (CORUM) [PMID 15531877]; DDX17 (CORUM) [PMID 15531877, 17765891]; DDX3X (CORUM) [PMID 15531877]; DDX5 (CORUM) [PMID 15531877, 17765891]; DGCR8 (CORUM) [PMID 15531877, 17765891]; DHX15 (CORUM) [PMID 15531877]; DHX9 (CORUM) [PMID 17765891]; DROSHA (CORUM) [PMID 15531877]; EWSR1 (CORUM) [PMID 15531877]; HNRNPDL (CORUM) [PMID 15531877]; HNRNPH1 (CORUM) [PMID 15531877, 17765891]; HNRNPM (CORUM) [PMID 15531877]; HNRNPR (CORUM) [PMID 17765891]; HNRNPU (CORUM) [PMID 15531877, 17765891]; HNRNPUL1 (CORUM) [PMID 15531877]; HSPA5 (CORUM) [PMID 17765891]; ILF2 (CORUM) [PMID 15531877]; ILF3 (CORUM) [PMID 15531877, 17765891]; NCL (CORUM) [PMID 17765891]; RALY (CORUM) [PMID 15531877]; SRPK1 (CORUM) [PMID 15531877]; TAF15 (CORUM) [PMID 15531877]; TARDBP (CORUM) [PMID 15531877].